GO term: G protein-coupled receptor dimeric complex
Species: Bos taurus
Database: Gene Ontology annotations
Description: A protein complex that contains two G protein-coupled receptors.
Identifier: GO:0038037
Synonyms: G-protein coupled receptor dimer; G-protein coupled receptor dimeric complex; GPCR dimer
Parent terms: is a G protein-coupled receptor complex
Child terms with annotated genes: G protein-coupled receptor homodimeric complex (1); G protein-coupled receptor heterodimeric complex (3); G protein-coupled GABA receptor complex (1); adrenomedullin receptor complex (3)
Aspect: cellular component
Evidence codes: IEA electronic annotation

Genes annotated directly: part of, IEA (4):
GABBR1, TAS1R2, GRM1, TAS1R3

Further genes annotated to more specific terms (5):
GABBR2, RAMP2, GPR156, CALCRL, RAMP3
